Curated gene-disease associations, Comparative Toxicogenomics Database
Organism: Homo sapiens

Caudal Duplication Anomaly: AXIN1 (OMIM 607864)
Cavitary Optic Disc Anomalies: MMP19 (OMIM 611543)
Cayler cardiofacial syndrome: EYA1 (PMID 15493068)
Cellulitis: GJB2 (PMID 16172043)
Central Nervous System Neoplasms: BAP1 (PMID 25231345); TP53 (PMID 26192916)
Cerebellar Ataxia and Hypogonadotropic Hypogonadism: RNF216 (OMIM 212840)
Cerebellar Ataxia, Cayman Type: ATCAY (OMIM 601238)
Cerebellar Ataxia, Deafness, and Narcolepsy: DNMT1 (OMIM 604121)
Cerebellar Ataxia, Mental Retardation, And Dysequilibrium Syndrome 2: WDR81 (OMIM 610185)
Cerebellar Ataxia, Mental Retardation, And Dysequilibrium Syndrome 3: CA8 (OMIM 613227)
Cerebral Amyloid Angiopathy: APOE (PMID 11061249); APP (PMID 21520056)
Cerebral Amyloid Angiopathy, Familial: CST3 (PMID 18566660)
Cerebral Cavernous Malformations 2: CCM2 (OMIM 603284)
Cerebral Cavernous Malformations 3: PDCD10 (OMIM 603285)
Cerebral Palsy: POMC (PMID 8980841)
Cerebral Palsy, Spastic Quadriplegic, 2: KANK1 (OMIM 612900)
Cerebral Small Vessel Diseases: COL4A1 (PMID 16598045, 17696175)
Cerebral dysgenesis, neuropathy, ichthyosis, and palmoplantar keratoderma syndrome: SNAP29 (OMIM 609528)
Cerebrocostomandibular Syndrome: SNRPB (OMIM 117650)
Cerebrooculofacioskeletal Syndrome 1: ERCC6 (PMID 10739753)
Cerebrooculofacioskeletal Syndrome 2: ERCC2 (OMIM 610756)
Cerebrooculofacioskeletal Syndrome 3: ERCC5 (OMIM 616570)
Cerebrooculofacioskeletal Syndrome 4: ERCC1 (OMIM 610758)
Cerebroretinal Microangiopathy with Calcifications and Cysts: CTC1 (OMIM 612199); STN1 (OMIM 617341)
Cerebrovascular Trauma: PHACTR1 (PMID 25420145)
Ceroid Lipofuscinosis, Neuronal, 1: PPT1 (PMID 9425237)
Ceroid Lipofuscinosis, Neuronal, 10: CTSD (OMIM 610127)
Ceroid Lipofuscinosis, Neuronal, 2: TPP1 (OMIM 204500)
Ceroid Lipofuscinosis, Neuronal, 7: MFSD8 (OMIM 610951)
Ceroid lipofuscinosis, neuronal 5: CLN5 (OMIM 256731)
Ceroid lipofuscinosis, neuronal 8: CLN8 (OMIM 600143, 610003)
Cerulean cataract: CRYBB2 (PMID 9158139)
Cervical Dystonia, Primary: CIZ1 (PMID 22447717)
Chanarin-Dorfman Syndrome: ABHD5 (OMIM 275630)
Char syndrome: TFAP2B (OMIM 169100)
Charcot-Marie-Tooth Disease, Axonal, Type 2A2: MFN2 (OMIM 609260)
Charcot-Marie-Tooth Disease, Axonal, Type 2a1: KIF1B (OMIM 118210)
Charcot-Marie-Tooth Disease, Axonal, Type 2n: AARS1 (OMIM 613287)
Charcot-Marie-Tooth Disease, Demyelinating, Type 1e: PMP22 (OMIM 118300)
Charcot-Marie-Tooth Disease, Dominant Intermediate A: GBF1 (OMIM 606483)
